Regulator: Ctr9 (CTR9 homolog, Paf1/RNA polymerase II complex component)
Organism: Mus musculus
Source: RegNetwork

Targets (27):
Eloa, Ruvbl2, Pabpc1, Nelfe, Paf1, Ccnt1, Rcor2, Sfpq, Ruvbl1, Rtf1, Pex2, Supt5, Elp1, Elp2, Supt16, Ccnl1, Cxcr5, Cdc73, Nufip1, Elp3, Ercc6, Leo1, Ctr9, Supt4a, Skic8,
Cdk9, Nelfb
